Organism: Homo sapiens
Source: Probes & Drugs

Targets (27):
- ABCB11 (ATP binding cassette subfamily B member 11): biochemical pActivity 4.21
- ABCC4 (ATP binding cassette subfamily C member 4 (PEL blood group)): cellular pActivity 4.78
- ADORA3 (adenosine A3 receptor): biochemical pActivity 4.74
- ALDH1A1 (aldehyde dehydrogenase 1 family member A1): biochemical pActivity 4.85
- BLM (BLM RecQ like helicase): biochemical pActivity 7.0
- CACNA1C (calcium voltage-gated channel subunit alpha1 C): cellular pActivity 4.04
- CACNA1D (calcium voltage-gated channel subunit alpha1 D): cellular pActivity 4.04
- CACNA1F (calcium voltage-gated channel subunit alpha1 F): cellular pActivity 4.04
- CACNA1S (calcium voltage-gated channel subunit alpha1 S): cellular pActivity 4.04
- CYP1A2 (cytochrome P450 family 1 subfamily A member 2): biochemical pActivity 4.4
- CYP2C9 (cytochrome P450 family 2 subfamily C member 9): biochemical pActivity 4.4; cellular pActivity 5.0
- CYP3A4 (cytochrome P450 family 3 subfamily A member 4): biochemical pActivity 4.9
- KMT2A (lysine methyltransferase 2A): biochemical pActivity 4.55
- LMNA (lamin A/C): biochemical pActivity 4.8
- MAPK1 (mitogen-activated protein kinase 1): biochemical pActivity 5.45
- MEN1 (menin 1): biochemical pActivity 4.55
- NFO: biochemical pActivity 4.9
- NPSR1 (neuropeptide S receptor 1): biochemical pActivity 4.7
- OPRK1 (opioid receptor kappa 1): biochemical pActivity 5.51
- PDE3A (phosphodiesterase 3A): inhibitor; biochemical pActivity 6.7; cellular pActivity 8.41; drug target
- PDE3B (phosphodiesterase 3B): biochemical pActivity 6.7; cellular pActivity 6.08
- PDE4D (phosphodiesterase 4D): biochemical pActivity 4.63
- PMP22 (peripheral myelin protein 22): biochemical pActivity 4.07
- RORC (RAR related orphan receptor C): biochemical pActivity 5.18
- SLC29A1 (solute carrier family 29 member 1 (Augustine blood group)): biochemical pActivity 4.52
- THPO (thrombopoietin): biochemical pActivity 4.8
- TSHR (thyroid stimulating hormone receptor): biochemical pActivity 4.5

Compound: CILOSTAZOL
